ZNF440 (zinc finger protein 440)
Homo sapiens, ChEA3 tissue library, ovary

Content: genes co-expressed with the factor in samples of this tissue

Co-expressed genes (300):
ZNF844, ZNF627, CTD-2192J16.17, ZNF506, ZNF426, ZNF266, ZNF564, RPAP2, ZNF681, YIPF4, MORC4, NOPCHAP1, ZNF136, MIPOL1, L2HGDH, HNRNPA1P54, ZNF43, ZNF700, CFAP69, CLN5, BLOC1S6, ASTN2, ADAMTSL3, ZNF709, ZNF561,
ZNF791, ZNF124, CTD-2557P19.4, ZNF441, CCDC125, KIAA1328, ZC3H11D, KLRD1, ZNF100, TMEM45A, CCDC122, ZNF493, H1-5, ZNF559, HELB, TBC1D8B, FAM241A, FSIP2, EPB41L4A, ZNF121, ODF2L, ASB3, ZNF562, SCAI, USP33,
OR7E16P, ZNF626, KPNA5, SOD2, RASEF, ZNF708, STK33, FAM221A, NRSN1, H4C4, ZNF737, HLA-DQA1, AC093826.1, SSTR2, KANSL1L, APOL4, DPPA4, CDKL5, PCDHA4, WDPCP, ZNF558, FRK, LRRC57, INTU, DMAC2L,
OPHN1, PPEF2, METTL2B, TIA1, FAM228B, ZNF26, ZNF254, RP11-536C10.3, TMEM106B, ZBTB8A, CYB5R4, SLC35E3, AGO3, ZNF208, KLHL24, SLC38A6, C12orf76, C4orf36, SUGT1, ATXN3, SFT2D2, CTD-2192J16.20, MTND2P22, ZNF99, PDE12,
NUPR1, MTND2P20, RP11-68D16.2, AC008565.1, ZNF268, REXO1L1P, ARMC10, MYLK3, CTAG1B, ZNF101, MTND5P23, RIMBP3, NDUFB1, CYP4F9P, MTCYBP15, SPATA31E2P, MED15P7, MRPL42, TCAF2, ZNF772, ADAM32, MAGT1, DUSP19, H2AC7, IGHVII-30-43,
MAB21L3, ZSCAN30, KCNB1, MTND2P18, SPINK9, PEAK1, MPTX1, PLCG2, ZNF44, ZNF519, ACOT11, TRIM72, IGHVIII-13-1, HHLA2, DNAJC10, NEGR1, ACTR3BP2, ZNF585B, IFT70B, CYP3A5, GABPB2, SLC30A6, MTND4P1, H4C6, AC092933.4,
CASP10, HBP1, ZNF546, MTND1P24, RP11-59E19.3, NDUFV3, ZNF678, ABRAXAS1, SAG, MTND2P19, PEX13, RP11-1217F2.17, C17orf75, ZNF549, PPP1R26P3, MTND5P29, ORC4, ATP9B, FBXL2, RGS9, TRAPPC3L, MTND5P17, H1-3, SGO1P2, NEDD4,
IFT81, SLC1A6, CYB5R5, RP11-1E11.2, RP11-44M6.3, TMEM67, ZNF445, AC073333.1, RP11-111M22.2, MTRFR, ZNF527, LCLAT1, VPS50, ACADSB, MFN1, PCMTD1, CCNT2P1, SKINT1L, H2BC4, CHP2, PCSK5, N4BP2, KLLN, ZNF382, CTA-369K23.1,
RP11-362I1.2, ABCC9, RP11-124L9.2, ZNF273, TRIM69, SACK1A, CTAG1A, ZNF443, RP11-68E19.1, ZNF98, ZNF397, ZNF322, MPV17L, RSBN1L, ZNF354B, RP11-814E24.1, SENP7, TIGD1, ZBTB44, TOGARAM2, ZNF730, AC144838.2, NECTIN4-AS1, TMEM68, HDGFL1,
REG1CP, OR10C1, PHC3, SLC25A40, LRTOMT, ZNF490, RO60, SERTAD4BP, THAP6, ZNF253, SDHAF4, SAMD13, ZNF439, CACNA1A, B4GALNT2, RP11-536C10.20, MTND6P16, PABPC1P6, PPIP5K2, ZNF595, NDUFB5, NDUFB7, GNRHR2, ZNF66, PABPC1P12,
MTND1P17, AC018717.2, CYSLTR1, MTCYBP29, PLEKHA3, PCDHGA6, H3C8, BTBD7P1, HNF4GP1, AL691477.1, PARP15, N4BP2L1, ALG11, SPAST, KLF8, ARPC5, GLYCAM1, ZNF738, ZNF85, ZNF556, POU2AF1, TMEM212, MTND2P33, SMAD2, ZNF846,
EPC1, NEFMP1, AC007347.1, NDUFS1, SUMF1, CT476828.21, CT476828.5, NNT, AL596220.1, RP11-234B24.5, PUS7L, SCAF11, SLC35A3, MTCYBP10, MED28, SH3YL1, MROH7, AC007204.3, ZBTB25, BORCS8, SLC4A1APP2, LYRM7, DPY19L4, AHR, SEC63P2
